Gene list: HP_INTERHEMISPHERIC_CYST
Species: Homo sapiens
Database: MSigDB 2026.2.Hs, Human Phenotype Ontology
Description: Interhemispheric cyst. Cystic collection (sac-like, fluid containing pocket of membranous tissue) located in the interhemispheric fissure, with or without communication with the ventricular system. [PMID:27195030]
Exact source: HP:0032327

Members (8):
DCC, PLCH1, LMNB2, CDH2, MAN2C1, SNAPIN, RNU4ATAC, L1CAM
